Gene set: Triiodothyronine glucuronide
Species: Homo sapiens
Database: Harmonizome dataset HMDB Metabolites of Enzymes
Link: http://www.hmdb.ca/metabolites/HMDB10346
Set type: metabolite
Association: protein-metabolite associations by manual literature curation
Measurement: association by literature curation

Genes (18):
- UGT1A10 (UDP glucuronosyltransferase family 1 member A10)
- UGT2B4 (UDP glucuronosyltransferase family 2 member B4)
- UGT1A1 (UDP glucuronosyltransferase family 1 member A1)
- UGT1A4 (UDP glucuronosyltransferase family 1 member A4)
- UGT2B11 (UDP glucuronosyltransferase family 2 member B11)
- UGT1A7 (UDP glucuronosyltransferase family 1 member A7)
- UGT2B15 (UDP glucuronosyltransferase family 2 member B15)
- UGT1A3 (UDP glucuronosyltransferase family 1 member A3)
- UGT2A1 (UDP glucuronosyltransferase family 2 member A1 complex locus)
- UGT1A6 (UDP glucuronosyltransferase family 1 member A6)
- UGT2B17 (UDP glucuronosyltransferase family 2 member B17)
- GUSB (glucuronidase beta)
- UGT2A3 (UDP glucuronosyltransferase family 2 member A3)
- UGT1A5 (UDP glucuronosyltransferase family 1 member A5)
- UGT2B7 (UDP glucuronosyltransferase family 2 member B7)
- UGT1A8 (UDP glucuronosyltransferase family 1 member A8)
- UGT1A9 (UDP glucuronosyltransferase family 1 member A9)
- UGT2B28 (UDP glucuronosyltransferase family 2 member B28)
